Organism: Homo sapiens
Source: Rat Genome Database disease ontology annotations
Evidence codes: IAGP association of genotype and phenotype

Genes annotated directly (1):
- FCGR2A (Fc gamma receptor IIa): susceptibility, IAGP PMID:8648541

Disease: haemophilus meningitis
A bacterial meningitis that has material basis in Haemophilus influenzae infection.
Identifier: DOID:0080179
Synonyms: Haemophilus influenzae meningitis; Haemophilus influenzae meningitis type B; Haemophilus parainfluenzae Meningitis; Hemophilus influenzae Meningitis Type B; Hemophilus Meningitis; HiB Meninigitis
Parent terms: is a Haemophilus Infections; is a bacterial meningitis
